Compound: 4-Nitrobenzylthioinosine
Species: Homo sapiens
Database: DSigDB
Evidence: PubChem bioassay activity

Targets (2):
- ATAD5 (ATPase family AAA domain containing 5): Potency 0.0206 uM
- TDP1 (tyrosyl-DNA phosphodiesterase 1): Potency 12.9953 uM
